# Alexander disease type II

Organism: Homo sapiens
Source: Orphanet rare diseases and associated genes

An astrogliopathy and a form of Alexander disease (AxD) characterized by ataxia, bulbar symptoms, spastic paraparesis, palatal myoclonus, and autonomic symptoms.

Associated genes (1):
- GFAP (glial fibrillary acidic protein): disease-causing germline mutation(s) (gain of function), PMID:20301351

Identifier: ORPHA:363722
Parent terms: is a Alexander disease; is a Rare genetic ophthalmic disorder with cortical involvement; is a Rare ophthalmic disorder with cortical involvement
